Organism: Homo sapiens
Source: DSigDB
Evidence: Therapeutic Target Database

Inhibitor (5):
- CHRM1 (cholinergic receptor muscarinic 1)
- CHRM2 (cholinergic receptor muscarinic 2)
- CHRM3 (cholinergic receptor muscarinic 3)
- CHRM4 (cholinergic receptor muscarinic 4)
- CHRM5 (cholinergic receptor muscarinic 5)

Compound: CHEMBL353023
